Disease: Subarachnoid Hemorrhage
Species: Homo sapiens
Database: DisGeNET, curated associations
UMLS: C0038525
Class: Disease or Syndrome

Associated genes (9):
- CASP3 (caspase 3): score 0.60; CTD; 1 papers
- EDN1 (endothelin 1): score 0.40; CTD; 1 papers
- PPARG (peroxisome proliferator activated receptor gamma): score 0.35; CTD; 1 papers
- NTN1 (netrin 1): score 0.35; CTD; 1 papers
- THSD1 (thrombospondin type 1 domain containing 1): score 0.32; GENOMICS_ENGLAND; 1 papers
- UNC5B (unc-5 netrin receptor B): score 0.32; CTD; 1 papers
- EDNRB (endothelin receptor type B): score 0.31; CTD; 1 papers
- NOS2 (nitric oxide synthase 2): score 0.31; CTD; 1 papers
- ADORA1 (adenosine A1 receptor): score 0.30; CTD; 1 papers
